GO term: inositol hexakisphosphate binding
Species: Canis lupus familiaris
Database: Gene Ontology annotations
Description: Binding to inositol hexakisphosphate.
Identifier: GO:0000822
Synonyms: InsP6 binding; IP6 binding
Parent terms: is a anion binding; is a alcohol binding
Aspect: molecular function
Evidence codes: IBA biological aspect of ancestor; IEA electronic annotation

Genes annotated directly (1):
- GLE1 (GLE1 RNA export mediator): enables, IBA; IEA

Genes annotated directly: enables, IEA (4):
- ARRB2 (arrestin beta 2)
- XPR1 (xenotropic and polytropic retrovirus receptor 1)
- MTOR (mechanistic target of rapamycin kinase)
- ARRB1 (arrestin beta 1)
